intracellularly ligand-gated monoatomic ion channel activity
Drosophila melanogaster, Gene Ontology annotations

Enables the transmembrane transfer of an ion by a channel that opens when a specific intracellular ligand has been bound by the channel complex or one of its constituent parts.

Identifier: GO:0005217
Synonyms: intracellular ligand-gated monoatomic ion channel activity
Parent terms: is a ligand-gated monoatomic ion channel activity
Child terms with annotated genes: intracellularly cyclic nucleotide-activated monoatomic cation channel activity (4); intracellularly gated calcium channel activity (6); intracellularly phosphatidylinositol-3,5-bisphosphate-gated monatomic cation channel activity (1)
Aspect: molecular function
Evidence codes: IDA direct assay

Genes annotated directly (2):
- CG42638 (uncharacterized protein): enables, IDA PMID:24375408
- Trpml (Transient receptor potential cation channel, mucolipin): enables, IDA PMID:24375408

Further genes annotated to more specific terms (9):
RyR TrpA1 CG42260 Cngl CngA Trpm Orco Itpr CngB
